GO term: protein localization to tricellular tight junction
Species: Sus scrofa
Database: Gene Ontology annotations
Description: A process in which a protein is transported to, or maintained in, a location within a tricellular tight junction.
Identifier: GO:0061833
Parent terms: is a protein localization to cell-cell junction
Aspect: biological process
Evidence codes: IEA electronic annotation

Genes annotated directly (2):
- ILDR1 (immunoglobulin like domain containing receptor 1): involved in, IEA
- LSR (lipolysis stimulated lipoprotein receptor): involved in, IEA
